# GOBP_EXHAUSTED_T_CELL_DIFFERENTIATION

Organism: Homo sapiens
Source: MSigDB 2026.2.Hs, GO biological process

exhausted T cell differentiation

Members (9):
IL21, TBK1, ICOSLG, ICOS, IL6, GPR183, FOXP1, PIK3R1, ASCL2

Exact source: GO:0160083
